TNFAIP8 (Homo sapiens): relations recorded in MSigDB transcription factor motif sets

TNFAIP8 has its expression controlled by E4F1; PAX3; PAX5; SP1; TAL1; TCF4; ZBTB18.